# PD230411

Organism: Homo sapiens
Source: Probes & Drugs

Targets (4):
- POLB (DNA polymerase beta): biochemical pActivity 4.95
- SMN1 (survival of motor neuron 1, telomeric): biochemical pActivity 4.55
- TDP1 (tyrosyl-DNA phosphodiesterase 1): biochemical pActivity 4.55
- TP53 (tumor protein p53): biochemical pActivity 5.35
